SIK1 (salt inducible kinase 1)
Homo sapiens, KEA3, mentha library

Content: binding partners from mentha

Interacting proteins (25):
CD247, CRTC2, ELAVL1, GINS2, GINS4, HDAC5, LHX8, MAP3K7, MESD, NMNAT1, PITX1, PRKAA1, PRKACA, PRTFDC1, RNF2, RPL3, SIK2, SIK3, STK11, SUPT5H, TAB2, TIMM10, UBE2E1, YWHAE, YWHAZ
